Gene set: Thymus-plasma Cell
Species: Homo sapiens
Database: Enrichr library Tabula Sapiens
Set type: marker genes of a cell type
Resource: https://tabula-sapiens-portal.ds.czbiohub.org/

Genes (100):
B2M, CALR, CYBA, EEF1A1, EEF1B2, EEF2, FAU, FKBP11, FTL, GAPDH, H1-10, H4C3, HLA-B, HLA-C, HMGB1, HSP90B1, HSPA5, IGLL5, JCHAIN, MT-ATP6, MT-CO1, MT-CO2, MT-CO3, MT-CYB, MT-ND1,
MT-ND3, MT-ND4, MT-ND4L, MT-ND5, MYDGF, MZB1, PPIA, PPIB, PTMA, RACK1, RPL10A, RPL11, RPL12, RPL13A, RPL14, RPL15, RPL18, RPL18A, RPL19, RPL21, RPL28, RPL29, RPL3, RPL30, RPL32,
RPL34, RPL35, RPL35A, RPL36, RPL37, RPL37A, RPL39, RPL41, RPL5, RPL6, RPL7A, RPL8, RPLP0, RPLP1, RPLP2, RPS11, RPS13, RPS14, RPS15, RPS15A, RPS16, RPS18, RPS19, RPS2, RPS21,
RPS23, RPS24, RPS27, RPS27A, RPS28, RPS29, RPS3, RPS3A, RPS4X, RPS5, RPS6, RPS7, RPS8, RPS9, RPSA, SEC11C, SEC61B, SERF2, SSR4, SUB1, TMSB10, TPT1, TUBA1B, TXNDC5, XBP1
